# GOBP_NEURAL_TISSUE_REGENERATION

Organism: Mus musculus
Source: MSigDB 2026.2.Mm, GO biological process

neural tissue regeneration

Members (8):
- 9630013A20Rik (RIKEN cDNA 9630013A20 gene)
- Abcb1a (ATP-binding cassette, sub-family B member 1A)
- Abcb1b (ATP-binding cassette, sub-family B member 1B)
- Abcc1 (ATP-binding cassette, sub-family C member 1)
- Abcg2 (ATP binding cassette subfamily G member 2 (Junior blood group))
- Gnat1 (G protein subunit alpha transducin 1)
- Gnat2 (G protein subunit alpha transducin 2)
- Vps54 (VPS54 GARP complex subunit)

Exact source: GO:0097719
